Phenotype: efferent axon development in a lateral line nerve
Species: Danio rerio
Database: ZFIN single-gene phenotypes, by affected structure or process
Description: The process whose specific outcome is the progression of an efferent axon in a lateral line nerve over time from its formation to the mature structure. This process includes axonogenesis and pathfinding of the efferent axons in any lateral line nerve.
Identifier: GO:0048894
Parent terms: is a central nervous system neuron axonogenesis; part of lateral line nerve development
Child terms with annotated genes: efferent axon development in posterior lateral line nerve (1)
Aspect: biological process

Genes whose perturbation gives this phenotype (2):
- kifbp (kinesin family binding protein): (disrupted) kifbp<st23/st23>; rw0130aTg ZDB-PUB-080209-11
- neurog1 (neurogenin 1): (decreased process quality) neurog1<hi1059Tg/hi1059Tg>; w61Tg/w61Tg ZDB-PUB-160423-3
